Alacrimia-choreoathetosis-liver dysfunction syndrome ORPHA:404454
Homo sapiens, Enrichr library Orphanet Augmented 2021

Set type: genes associated with a disease
Resource: http://www.orphadata.org/

Genes (101):
- ABHD18 (abhydrolase domain containing 18)
- ACAP1 (ArfGAP with coiled-coil, ankyrin repeat and PH domains 1)
- ANAPC4 (anaphase promoting complex subunit 4)
- ANKRD49 (ankyrin repeat domain 49)
- ARHGAP15 (Rho GTPase activating protein 15)
- ARMC8 (armadillo repeat containing 8)
- CARD8 (caspase recruitment domain family member 8)
- CCDC66 (coiled-coil domain containing 66)
- CDC40 (cell division cycle 40)
- CDC42SE2 (CDC42 small effector 2)
- CENPC (centromere protein C)
- CEPT1 (choline/ethanolamine phosphotransferase 1)
- CLEC2D (C-type lectin domain family 2 member D)
- CLK4 (CDC like kinase 4)
- CNOT10 (CCR4-NOT transcription complex subunit 10)
- CNOT2 (CCR4-NOT transcription complex subunit 2)
- CNR2 (cannabinoid receptor 2)
- CNTRL (centriolin)
- CRBN (cereblon)
- CRLF3 (cytokine receptor like factor 3)
- CYB5R4 (cytochrome b5 reductase 4)
- DCLRE1C (DNA cross-link repair 1C)
- ESCO1 (establishment of sister chromatid cohesion N-acetyltransferase 1)
- FAM76B (family with sequence similarity 76 member B)
- FGFR1OP2 (FGFR1 oncogene partner 2)
- GABPB1 (GA binding protein transcription factor subunit beta 1)
- GMFG (glia maturation factor gamma)
- GPR174 (G protein-coupled receptor 174)
- GPR18 (G protein-coupled receptor 18)
- HAUS3 (HAUS augmin like complex subunit 3)
- HELB (DNA helicase B)
- HELQ (helicase, POLQ like)
- IKZF1 (IKAROS family zinc finger 1)
- IKZF3 (IKAROS family zinc finger 3)
- ING3 (inhibitor of growth family member 3)
- IRAK4 (interleukin 1 receptor associated kinase 4)
- ITSN2 (intersectin 2)
- KIN (Kin17 DNA and RNA binding protein)
- LAX1 (lymphocyte transmembrane adaptor 1)
- LIAS (lipoic acid synthetase)
- LINS1 (lines homolog 1)
- LIPT1 (lipoyltransferase 1)
- LSM8 (LSM8 homolog, U6 small nuclear RNA associated)
- LY9 (lymphocyte antigen 9)
- MBD4 (methyl-CpG binding domain 4, DNA glycosylase)
- MBNL1 (muscleblind like splicing regulator 1)
- MCM9 (minichromosome maintenance 9 homologous recombination repair factor)
- MCPH1 (microcephalin 1)
- MIER1 (MIER1 transcriptional regulator)
- MITD1 (microtubule interacting and trafficking domain containing 1)
- MTO1 (mitochondrial tRNA translation optimization 1)
- MTRF1 (mitochondrial translation release factor 1)
- NCKAP1L (NCK associated protein 1 like)
- NGLY1 (N-glycanase 1)
- NPAT (nuclear protein, coactivator of histone transcription)
- NSUN6 (NOP2/Sun RNA methyltransferase 6)
- OMA1 (OMA1 zinc metallopeptidase)
- OXNAD1 (oxidoreductase NAD binding domain containing 1)
- P2RY8 (P2Y receptor family member 8)
- PARP15 (poly(ADP-ribose) polymerase family member 15)
- PDE7A (phosphodiesterase 7A)
- PIGB (phosphatidylinositol glycan anchor biosynthesis class B)
- PPHLN1 (periphilin 1)
- PPWD1 (peptidylprolyl isomerase domain and WD repeat containing 1)
- PTPN2 (protein tyrosine phosphatase non-receptor type 2)
- PTPN22 (protein tyrosine phosphatase non-receptor type 22)
- PTPN7 (protein tyrosine phosphatase non-receptor type 7)
- PTPRC (protein tyrosine phosphatase receptor type C)
- PUS10 (pseudouridine synthase 10)
- QRSL1 (glutaminyl-tRNA amidotransferase subunit QRSL1)
- RBM39 (RNA binding motif protein 39)
- RBM48 (RNA binding motif protein 48)
- RCSD1 (RCSD domain containing 1)
- RHOH (ras homolog family member H)
- RNASEH2B (ribonuclease H2 subunit B)
- SCAF11 (SR-related CTD associated factor 11)
- SEPSECS (Sep (O-phosphoserine) tRNA:Sec (selenocysteine) tRNA synthase)
- SETDB2 (SET domain bifurcated histone lysine methyltransferase 2)
- SLAMF6 (SLAM family member 6)
- SMCHD1 (structural maintenance of chromosomes flexible hinge domain containing 1)
- SPN (sialophorin)
- STAP1 (signal transducing adaptor family member 1)
- STK17B (serine/threonine kinase 17b)
- STK4 (serine/threonine kinase 4)
- TCEANC (transcription elongation factor A N-terminal and central domain containing)
- TENT2 (terminal nucleotidyltransferase 2)
- THAP6 (THAP domain containing 6)
- TNFAIP8 (TNF alpha induced protein 8)
- TPP2 (tripeptidyl peptidase 2)
- TRAF3IP3 (TRAF3 interacting protein 3)
- TRNT1 (tRNA nucleotidyl transferase 1)
- UBE2D3 (ubiquitin conjugating enzyme E2 D3)
- USP15 (ubiquitin specific peptidase 15)
- USP16 (ubiquitin specific peptidase 16)
- USP3 (ubiquitin specific peptidase 3)
- ZC3H12D (zinc finger CCCH-type containing 12D)
- ZCCHC7 (zinc finger CCHC-type containing 7)
- ZCCHC8 (zinc finger CCHC-type containing 8)
- ZMYM6 (zinc finger MYM-type containing 6)
- ZNF101 (zinc finger protein 101)
- ZNF267 (zinc finger protein 267)
